Organism: Homo sapiens
Source: GTRD 20.06 (part 12 of 14)
Method: at least one ChIP-seq meta-cluster of the factor in the promoter, -1000 to +100 bp from the transcription start site

Bound genes, continued:
PPP2CA, PPP2CB, PPP2R1A, PPP2R1B, PPP2R2A, PPP2R2B, PPP2R2C, PPP2R2D, PPP2R3A, PPP2R3B, PPP2R3C, PPP2R5A, PPP2R5B, PPP2R5C, PPP2R5CP, PPP2R5D, PPP2R5E, PPP3CA, PPP3CA-DT, PPP3CB, PPP3CB-AS1, PPP3CC, PPP3R1, PPP3R2, PPP4C,
PPP4R1, PPP4R2, PPP4R2P3, PPP4R2P4, PPP4R2P5, PPP4R3A, PPP4R3B, PPP4R3B-DT, PPP4R4, PPP5C, PPP5D1P, PPP6C, PPP6R1, PPP6R2, PPP6R3, PPRC1, PPT1, PPT2, PPT2-EGFL8, PPTC7, PPWD1, PPY, PQBP1, PRAC1, PRAC2,
PRADC1, PRAF2, PRAG1, PRAM1, PRAME, PRAME-AS, PRAMEF20, PRAMEF31P, PRAMENP, PRANCR, PRAP1, PRC1, PRC1-AS1, PRCC, PRCD, PRCP, PRCPP1, PRDM1, PRDM10, PRDM10-DT, PRDM11, PRDM12, PRDM13, PRDM14, PRDM15,
PRDM16, PRDM16-DT, PRDM2, PRDM4, PRDM4-AS1, PRDM5, PRDM6, PRDM6-AS1, PRDM7, PRDM8, PRDM8-AS1, PRDM9, PRDX1, PRDX2, PRDX3, PRDX4, PRDX5, PRDX6, PREB, PRECSIT, PRELID1, PRELID1P1, PRELID1P7, PRELID2, PRELID3A,
PRELID3B, PRELID3BP5, PREP, PREP-AS1, PREPL, PREX1, PREX2, PRF1, PRG2, PRG4, PRH1, PRH1-PRR4, PRICKLE1, PRICKLE2, PRICKLE2-DT, PRICKLE3, PRICKLE4, PRIM1, PRIM2, PRIMA1, PRIMPOL, PRKAA1, PRKAA2, PRKAB1, PRKAB1-AS1,
PRKAB2, PRKACA, PRKACB, PRKACG, PRKAG1, PRKAG2, PRKAG2-AS2, PRKAG3, PRKAR1A, PRKAR1AP1, PRKAR1B, PRKAR1B-AS1, PRKAR1B-AS2, PRKAR2A, PRKAR2A-AS1, PRKAR2B, PRKCA, PRKCB, PRKCD, PRKCE, PRKCG, PRKCH, PRKCH-AS1, PRKCH-AS2, PRKCI,
PRKCQ, PRKCQ-AS1, PRKCSH, PRKCZ, PRKCZ-AS1, PRKCZ-DT, PRKD1, PRKD2, PRKD3, PRKD3-DT, PRKDC, PRKG1, PRKG1-AS1, PRKG2, PRKG2-AS1, PRKN, PRKRA, PRKRIP1, PRKX, PRKY, PRLH, PRLHR, PRLR, PRM2, PRM3,
PRMT1, PRMT2, PRMT2IP, PRMT3, PRMT5, PRMT5-DT, PRMT6, PRMT7, PRMT8, PRMT9, PRND, PRNP, PRNT, PRO1804, PROB1, PROC, PROCA1, PROCR, PRODH2, PRODHLP, PROK1, PROK2, PROKR1, PROM1, PROM2,
PROP1, PRORP, PRORSD1P, PROS1, PROSER1, PROSER2, PROSER2-AS1, PROSER3, PROX1, PROX1-AS1, PROX2, PROZ, PRP4K, PRPF18, PRPF19, PRPF3, PRPF31, PRPF38A, PRPF38AP2, PRPF38B, PRPF39, PRPF39-DT, PRPF4, PRPF40A, PRPF40B,
PRPF6, PRPF8, PRPH, PRPS1, PRPS2, PRPSAP1, PRPSAP2, PRR11, PRR12, PRR13, PRR14, PRR14L, PRR15, PRR15L, PRR16, PRR18, PRR19, PRR22, PRR23A, PRR23B, PRR23E, PRR27, PRR29, PRR29-AS1, PRR3,
PRR35, PRR36, PRR4, PRR5, PRR5-ARHGAP8, PRR5L, PRR7, PRR9, PRRC1, PRRC2A, PRRC2B, PRRC2C, PRRG1, PRRG2, PRRG4, PRRT1, PRRT1B, PRRT2, PRRT3, PRRT3-AS1, PRRT4, PRRX1, PRRX2, PRRX2-AS1, PRSS1,
PRSS12, PRSS16, PRSS2, PRSS21, PRSS22, PRSS23, PRSS27, PRSS29P, PRSS3, PRSS30P, PRSS33, PRSS35, PRSS36, PRSS3P3, PRSS41, PRSS42P, PRSS46P, PRSS47P, PRSS48, PRSS51, PRSS53, PRSS54, PRSS55, PRSS56, PRSS57,
PRSS59P, PRSS8, PRTFDC1, PRTG, PRTN3, PRUNE1, PRUNE2, PRX, PRXL2A, PRXL2B, PRXL2C, PSAP, PSAPL1, PSAT1, PSCA, PSD, PSD2, PSD2-AS1, PSD3, PSD4, PSEN1, PSEN2, PSENEN, PSG6, PSG7,
PSG8, PSG8-AS1, PSIP1, PSKH1, PSKH2, PSMA1, PSMA2, PSMA2P3, PSMA3, PSMA3-AS1, PSMA4, PSMA5, PSMA5P1, PSMA6, PSMA7, PSMA8, PSMB1, PSMB10, PSMB11, PSMB2, PSMB3, PSMB4, PSMB5, PSMB6, PSMB7,
PSMB8, PSMB8-AS1, PSMB9, PSMC1, PSMC1P2, PSMC1P7, PSMC1P9, PSMC2, PSMC2P2, PSMC3, PSMC3IP, PSMC3P1, PSMC4, PSMC5, PSMC6, PSMD1, PSMD10, PSMD11, PSMD12, PSMD12P1, PSMD13, PSMD14, PSMD14-DT, PSMD2, PSMD2P1,
PSMD3, PSMD4, PSMD5, PSMD6, PSMD7, PSMD7-DT, PSMD8, PSMD8P1, PSMD9, PSME1, PSME2, PSME2P3, PSME2P5, PSME3, PSME3IP1, PSME4, PSMF1, PSMG1, PSMG2, PSMG3, PSMG3-AS1, PSMG4, PSORS1C1, PSPC1, PSPH,
PSPN, PSRC1, PSTK, PSTPIP1, PSTPIP2, PTAFR, PTAR1, PTBP1, PTBP2, PTBP3, PTCD1, PTCD2, PTCD3, PTCH1, PTCH2, PTCHD1, PTCHD4, PTCRA, PTDSS1, PTDSS2, PTEN, PTENP1, PTENP1-AS, PTER, PTF1A,
PTGDR, PTGDR2, PTGDS, PTGER1, PTGER2, PTGER3, PTGER4, PTGES, PTGES2, PTGES2-DT, PTGES3, PTGES3L, PTGES3L-AARSD1, PTGES3P4, PTGFR, PTGFRN, PTGIR, PTGIS, PTGR1, PTGR2, PTGR3, PTGS1, PTGS2, PTH1R, PTH2,
PTH2R, PTHLH, PTK2, PTK2B, PTK6, PTK7, PTMA, PTMAP5, PTMS, PTOV1, PTOV1-AS1, PTOV1P1, PTP4A1, PTP4A2, PTP4A3, PTPA, PTPDC1, PTPMT1, PTPN1, PTPN11, PTPN12, PTPN13, PTPN14, PTPN18, PTPN2,
PTPN20, PTPN21, PTPN22, PTPN23, PTPN23-DT, PTPN3, PTPN4, PTPN5, PTPN6, PTPN7, PTPN9, PTPRA, PTPRB, PTPRC, PTPRCAP, PTPRD, PTPRD-AS1, PTPRD-DT, PTPRE, PTPRF, PTPRG, PTPRG-AS1, PTPRH, PTPRJ, PTPRK,
PTPRM, PTPRN, PTPRN2, PTPRO, PTPRQ, PTPRR, PTPRS, PTPRT-DT, PTPRU, PTPRVP, PTPRZ1, PTRH1, PTRH2, PTRHD1, PTS, PTTG1, PTTG1IP, PTX3, PTX4, PUDP, PUF60, PUM1, PUM2, PUM3, PURA,
PURB, PURG, PURPL, PUS1, PUS10, PUS3, PUS7, PUS7L, PUSL1, PVALB, PVALEF, PVR, PVRIG, PVT1, PWP1, PWP2, PWWP2A, PWWP2B, PWWP3A, PXDC1, PXDN, PXDNL, PXK, PXMP2, PXMP4,
PXN, PXN-AS1, PXT1, PXYLP1, PYCARD, PYCARD-AS1, PYCR1, PYCR2, PYCR3, PYDC1, PYDC2, PYGB, PYGL, PYGM, PYGO1, PYGO2, PYHIN1, PYM1, PYROXD1, PYROXD2, PYURF, PYY, PZP, QARS1, QDPR,
QKI, QNG1, QPCT, QPCTL, QPRT, QRFP, QRFPR, QRICH1, QRICH2, QRSL1, QSER1, QSOX1, QSOX2, QTGAL, QTMAN, QTMAN-AS1, QTRT1, QTRT2, R3HCC1, R3HCC1L, R3HDM1, R3HDM2, R3HDM2-DT, R3HDM2P1, R3HDM4,
R3HDML, R3HDML-AS1, RAB10, RAB11A, RAB11AP1, RAB11B, RAB11B-AS1, RAB11FIP1, RAB11FIP2, RAB11FIP3, RAB11FIP4, RAB11FIP5, RAB12, RAB13, RAB14, RAB15, RAB17, RAB17-DT, RAB18, RAB19, RAB1A, RAB1B, RAB20, RAB21, RAB22A,
RAB23, RAB24, RAB25, RAB26, RAB27A, RAB27B, RAB28, RAB29, RAB2A, RAB2B, RAB30, RAB30-DT, RAB31, RAB32, RAB33A, RAB33B, RAB33B-AS1, RAB34, RAB35, RAB35-AS1, RAB36, RAB37, RAB38, RAB39A, RAB39B,
RAB3A, RAB3B, RAB3C, RAB3D, RAB3GAP1, RAB3GAP2, RAB3IL1, RAB3IP, RAB3IP-DT, RAB40A, RAB40AL, RAB40B, RAB40C, RAB41, RAB42, RAB43, RAB44, RAB4A, RAB4A-AS1, RAB4B, RAB5A, RAB5B, RAB5C, RAB5IF, RAB6A,
RAB6B, RAB6C, RAB6C-AS1, RAB6D, RAB7A, RAB7B, RAB8A, RAB8B, RAB9A, RAB9B, RABAC1, RABEP1, RABEP2, RABEPK, RABGAP1, RABGAP1L, RABGAP1L-AS1, RABGAP1L-DT, RABGEF1, RABGEF1P1, RABGEF1P2, RABGGTA, RABGGTB, RABIF, RABL2A,
RABL2B, RABL3, RABL6, RAC1, RAC1P7, RAC1P9, RAC2, RAC3, RACGAP1, RACK1, RAD1, RAD17, RAD18, RAD21, RAD21-AS1, RAD21L1, RAD23A, RAD23B, RAD23BP1, RAD50, RAD51, RAD51-AS1, RAD51AP1, RAD51AP2, RAD51B,
RAD51C, RAD51D, RAD52, RAD54B, RAD54L, RAD54L2, RAD9A, RAD9B, RADIL, RADX, RAE1, RAET1E, RAET1E-AS1, RAET1G, RAET1K, RAET1L, RAF1, RAF1P1, RAG1, RAG2, RAI1, RAI1-AS1, RAI14, RAI2, RALA,
RALB, RALBP1, RALGAPA1, RALGAPA1P1, RALGAPA2, RALGAPB, RALGDS, RALGPS1, RALGPS2, RALY, RALYL, RAMAC, RAMACL, RAMP1, RAMP2, RAMP2-AS1, RAMP3, RAN, RANBP1, RANBP10, RANBP17, RANBP2, RANBP3, RANBP3-DT, RANBP6,
RANBP9, RANGAP1, RANGRF, RAP1A, RAP1B, RAP1GAP, RAP1GAP2, RAP1GAP2-AS1, RAP1GDS1, RAP2A, RAP2B, RAP2C, RAP2C-AS1, RAP2CP1, RAPGEF1, RAPGEF2, RAPGEF3, RAPGEF4, RAPGEF4-AS1, RAPGEF5, RAPGEF6, RAPGEFL1, RAPH1, RAPSN, RARA,
RARA-AS1, RARB, RARG, RARRES1, RARRES2P10, RARRES2P5, RARRES2P6, RARRES2P9, RARS1, RARS2, RASA1, RASA2, RASA2-IT1, RASA3, RASA4, RASA4B, RASAL1, RASAL2, RASAL2-AS1, RASAL3, RASD1, RASD2, RASEF, RASGEF1A, RASGEF1B,
RASGEF1C, RASGRF1, RASGRF2, RASGRP1, RASGRP2, RASGRP3, RASGRP4, RASIP1, RASL10A, RASL10B, RASL11A, RASL11B, RASL12, RASSF1, RASSF1-AS1, RASSF10, RASSF2, RASSF3, RASSF3-AS1, RASSF4, RASSF5, RASSF6, RASSF7, RASSF8, RASSF8-AS1,
RASSF9, RAVER1, RAVER2, RAX, RAX2, RB1, RB1-DT, RB1CC1, RBAK, RBAK-RBAKDN, RBAKDN, RBBP4, RBBP4P3, RBBP5, RBBP6, RBBP7, RBBP8, RBBP8-AS1, RBBP8NL, RBBP9, RBCK1, RBFA, RBFADN, RBFOX1, RBFOX2,
RBFOX3, RBIS, RBKS, RBL1, RBL2, RBM10, RBM11, RBM11P1, RBM12, RBM12B, RBM12B-AS1, RBM12B-DT, RBM14, RBM14-RBM4, RBM15, RBM15-AS1, RBM15B, RBM17, RBM18, RBM19, RBM20, RBM22, RBM22P3, RBM22P7, RBM23,
RBM24, RBM25, RBM26, RBM26-AS1, RBM27, RBM27-POU4F3, RBM28, RBM3, RBM33, RBM33-DT, RBM34, RBM38, RBM39, RBM39P1, RBM4, RBM41, RBM42, RBM43, RBM44, RBM45, RBM46, RBM47, RBM47-AS1, RBM48, RBM4B,
RBM5, RBM6, RBM7, RBM8A, RBMS1, RBMS2, RBMS3, RBMS3-AS2, RBMS3-AS3, RBMX, RBMX2, RBMXL1, RBMXL2, RBMXL3, RBMY2JP, RBMY2SP, RBP1, RBP2, RBP4, RBP5, RBP7, RBPJ, RBPJL, RBPMS, RBPMS-AS1,
RBPMS2, RBSN, RBX1, RC3H1, RC3H1-DT, RC3H2, RCAN1, RCAN2, RCAN2-DT, RCAN3, RCBTB1, RCBTB2, RCC1, RCC1L, RCC2, RCC2-AS1, RCC2P4, RCCD1, RCE1, RCHY1, RCL1, RCN1, RCN2, RCN3, RCOR1,
RCOR2, RCOR3, RCSD1, RCVRN, RD3, RD3L, RDH10, RDH10-AS1, RDH11, RDH12, RDH13, RDH14, RDH5, RDH8, RDM1, RDM1P5, RDUR, RDX, RDXP1, REC114, REC8, RECK, RECQL, RECQL4, RECQL5,
REDIC1, REEP1, REEP2, REEP3, REEP4, REEP5, REEP6, REG1A, REG4, REL, REL-DT, RELA, RELB, RELCH, RELL1, RELL2, RELN, RELT, REM1, REM2, REN, RENBP, REP15, REPIN1, REPIN1-AS1,
REPS1, REPS2, RER1, RERE, RERG, RESF1, RESP18, REST, RET, RETN, RETNLB, RETREG1, RETREG2, RETREG3, RETSAT, REV1, REV3L, REX1BD, REXO1, REXO2, REXO4, REXO5, RF02164, RFC1, RFC2,
RFC3, RFC4, RFC5, RFESD, RFFL, RFK, RFKP3, RFKP6, RFNG, RFPL2, RFPL3, RFPL4AL1, RFPL4AP4, RFT1, RFTN1, RFWD3, RFX1, RFX2, RFX2-AS1, RFX3, RFX4, RFX5, RFX5-AS1, RFX6, RFX7,
RFX8, RFXANK, RFXAP, RGCC, RGL1, RGL2, RGL3, RGL4, RGMA, RGMB, RGMB-AS1, RGP1, RGPD8, RGR, RGS1, RGS10, RGS11, RGS12, RGS13, RGS14, RGS16, RGS17, RGS18, RGS19, RGS2,
RGS20, RGS22, RGS3, RGS4, RGS5, RGS5-AS1, RGS6, RGS7, RGS7BP, RGS8, RGS9, RGS9BP, RGSL1, RHAG, RHBDD1, RHBDD2, RHBDD3, RHBDF1, RHBDF1P1, RHBDF2, RHBDL1, RHBDL2, RHBDL3, RHBG, RHCE,
RHCG, RHEB, RHEBL1, RHEBP3, RHEX, RHNO1, RHOA, RHOB, RHOBTB1, RHOBTB2, RHOBTB2-AS1, RHOBTB3, RHOC, RHOD, RHOF, RHOG, RHOH, RHOJ, RHOQ, RHOT1, RHOT1P1, RHOT2, RHOU, RHOV, RHOXF1-AS1,
RHOXF1P1, RHOXF1P2, RHPN1, RHPN1-AS1, RHPN2, RIBC1, RIBC2, RIC1, RIC3, RIC3-DT, RIC8A, RIC8B, RICTOR, RIDA, RIDAP1, RIF1, RIGI, RIIAD1, RILP, RILPL1, RILPL2, RIMKLA, RIMKLB, RIMOC1, RIMS1,
RIMS2, RIMS3, RIMS4, RIN1, RIN2, RIN3, RING1, RINL, RINT1, RIOK1, RIOK2, RIOK3, RIOX1, RIOX2, RIPK1, RIPK2, RIPK3, RIPK4, RIPOR1, RIPOR2, RIPOR3, RIPOR3-AS1, RIPPLY2, RIPPLY3, RIT1,
RITA1, RLBP1, RLF, RLIG1, RLIM, RLIMP3, RLN2, RLN3, RMC1, RMDN1, RMDN2, RMDN3, RMI1, RMI2, RMND1, RMND5A, RMND5B, RMP24, RMP24P1, RMP64, RMRP, RMST, RN7SK, RN7SKP103, RN7SKP11,
RN7SKP114, RN7SKP116, RN7SKP117, RN7SKP12, RN7SKP123, RN7SKP130, RN7SKP134, RN7SKP141, RN7SKP148, RN7SKP15, RN7SKP152, RN7SKP157, RN7SKP160, RN7SKP168, RN7SKP175, RN7SKP179, RN7SKP18, RN7SKP190, RN7SKP192, RN7SKP197, RN7SKP205, RN7SKP206, RN7SKP210, RN7SKP212, RN7SKP218,
RN7SKP22, RN7SKP222, RN7SKP223, RN7SKP225, RN7SKP235, RN7SKP238, RN7SKP253, RN7SKP261, RN7SKP263, RN7SKP276, RN7SKP288, RN7SKP292, RN7SKP297, RN7SKP30, RN7SKP34, RN7SKP37, RN7SKP44, RN7SKP46, RN7SKP50, RN7SKP52, RN7SKP56, RN7SKP57, RN7SKP62, RN7SKP64, RN7SKP72,
RN7SKP75, RN7SKP80, RN7SKP83, RN7SKP85, RN7SKP9, RN7SKP92, RN7SL1, RN7SL104P, RN7SL105P, RN7SL108P, RN7SL110P, RN7SL116P, RN7SL124P, RN7SL127P, RN7SL135P, RN7SL138P, RN7SL141P, RN7SL143P, RN7SL145P, RN7SL146P, RN7SL148P, RN7SL150P, RN7SL160P, RN7SL165P, RN7SL166P,
RN7SL168P, RN7SL16P, RN7SL172P, RN7SL173P, RN7SL176P, RN7SL178P, RN7SL180P, RN7SL181P, RN7SL185P, RN7SL187P, RN7SL198P, RN7SL2, RN7SL209P, RN7SL214P, RN7SL221P, RN7SL22P, RN7SL230P, RN7SL233P, RN7SL237P, RN7SL239P, RN7SL241P, RN7SL251P, RN7SL254P, RN7SL259P, RN7SL260P,
RN7SL263P, RN7SL267P, RN7SL269P, RN7SL273P, RN7SL275P, RN7SL278P, RN7SL284P, RN7SL285P, RN7SL288P, RN7SL296P, RN7SL299P, RN7SL3, RN7SL300P, RN7SL301P, RN7SL303P, RN7SL306P, RN7SL307P, RN7SL30P, RN7SL328P, RN7SL329P, RN7SL32P, RN7SL334P, RN7SL335P, RN7SL340P, RN7SL346P,
RN7SL353P, RN7SL356P, RN7SL357P, RN7SL359P, RN7SL35P, RN7SL363P, RN7SL36P, RN7SL371P, RN7SL375P, RN7SL380P, RN7SL382P, RN7SL383P, RN7SL385P, RN7SL38P, RN7SL391P, RN7SL393P, RN7SL394P, RN7SL395P, RN7SL403P, RN7SL40P, RN7SL415P, RN7SL418P, RN7SL41P, RN7SL423P, RN7SL424P,
RN7SL426P, RN7SL434P, RN7SL442P, RN7SL443P, RN7SL444P, RN7SL449P, RN7SL454P, RN7SL45P, RN7SL464P, RN7SL469P, RN7SL471P, RN7SL472P, RN7SL473P, RN7SL478P, RN7SL480P, RN7SL482P, RN7SL483P, RN7SL484P, RN7SL492P, RN7SL497P, RN7SL498P, RN7SL499P, RN7SL505P, RN7SL510P, RN7SL519P,
RN7SL521P, RN7SL524P, RN7SL525P, RN7SL535P, RN7SL538P, RN7SL546P, RN7SL552P, RN7SL555P, RN7SL561P, RN7SL570P, RN7SL575P, RN7SL577P, RN7SL580P, RN7SL581P, RN7SL585P, RN7SL589P, RN7SL592P, RN7SL602P, RN7SL604P, RN7SL605P, RN7SL607P, RN7SL612P, RN7SL614P, RN7SL615P, RN7SL621P,
RN7SL628P, RN7SL62P, RN7SL630P, RN7SL634P, RN7SL636P, RN7SL63P, RN7SL645P, RN7SL646P, RN7SL648P, RN7SL650P, RN7SL653P, RN7SL655P, RN7SL657P, RN7SL659P, RN7SL663P, RN7SL665P, RN7SL670P, RN7SL672P, RN7SL675P, RN7SL684P, RN7SL685P, RN7SL688P, RN7SL68P, RN7SL691P, RN7SL692P,
RN7SL698P, RN7SL69P, RN7SL704P, RN7SL714P, RN7SL716P, RN7SL720P, RN7SL731P, RN7SL735P, RN7SL736P, RN7SL737P, RN7SL738P, RN7SL741P, RN7SL745P, RN7SL749P, RN7SL756P, RN7SL760P, RN7SL769P, RN7SL771P, RN7SL774P, RN7SL784P, RN7SL791P, RN7SL800P, RN7SL813P, RN7SL822P, RN7SL824P,
RN7SL825P, RN7SL82P, RN7SL832P, RN7SL835P, RN7SL836P, RN7SL841P, RN7SL850P, RN7SL860P, RN7SL862P, RN7SL863P, RN7SL88P, RN7SL89P, RN7SL93P, RN7SL98P, RNA5-8SP5, RNA5-8SP7, RNA5S11, RNA5S12, RNA5S13, RNA5S17, RNA5SP104, RNA5SP111, RNA5SP112, RNA5SP115, RNA5SP119,
RNA5SP124, RNA5SP127, RNA5SP134, RNA5SP136, RNA5SP140, RNA5SP144, RNA5SP146, RNA5SP147, RNA5SP151, RNA5SP152, RNA5SP155, RNA5SP158, RNA5SP162, RNA5SP163, RNA5SP168, RNA5SP174, RNA5SP175, RNA5SP177, RNA5SP179, RNA5SP18, RNA5SP181, RNA5SP183, RNA5SP184, RNA5SP19, RNA5SP190,
RNA5SP196, RNA5SP202, RNA5SP206, RNA5SP207, RNA5SP208, RNA5SP21, RNA5SP217, RNA5SP22, RNA5SP221, RNA5SP237, RNA5SP24, RNA5SP240, RNA5SP242, RNA5SP243, RNA5SP244, RNA5SP245, RNA5SP246, RNA5SP250, RNA5SP256, RNA5SP257, RNA5SP259, RNA5SP264, RNA5SP269, RNA5SP276, RNA5SP277,
RNA5SP279, RNA5SP280, RNA5SP282, RNA5SP283, RNA5SP284, RNA5SP286, RNA5SP29, RNA5SP296, RNA5SP297, RNA5SP298, RNA5SP300, RNA5SP301, RNA5SP302, RNA5SP304, RNA5SP307, RNA5SP31, RNA5SP319, RNA5SP320, RNA5SP324, RNA5SP328, RNA5SP330, RNA5SP331, RNA5SP333, RNA5SP334, RNA5SP34,
RNA5SP345, RNA5SP351, RNA5SP352, RNA5SP353, RNA5SP354, RNA5SP357, RNA5SP358, RNA5SP36, RNA5SP362, RNA5SP37, RNA5SP371, RNA5SP377, RNA5SP379, RNA5SP387, RNA5SP390, RNA5SP392, RNA5SP393, RNA5SP40, RNA5SP407, RNA5SP408, RNA5SP409, RNA5SP41, RNA5SP411, RNA5SP412, RNA5SP413,
RNA5SP414, RNA5SP415, RNA5SP416, RNA5SP417, RNA5SP419, RNA5SP420, RNA5SP421, RNA5SP422, RNA5SP427, RNA5SP429, RNA5SP431, RNA5SP434, RNA5SP435, RNA5SP44, RNA5SP440, RNA5SP442, RNA5SP443, RNA5SP448, RNA5SP45, RNA5SP451, RNA5SP452, RNA5SP456, RNA5SP458, RNA5SP462, RNA5SP469,
RNA5SP477, RNA5SP478, RNA5SP479, RNA5SP481, RNA5SP482, RNA5SP484, RNA5SP488, RNA5SP492, RNA5SP493, RNA5SP515, RNA5SP518, RNA5SP519, RNA5SP527, RNA5SP528, RNA5SP53, RNA5SP530, RNA5SP532, RNA5SP55, RNA5SP60, RNA5SP65, RNA5SP72, RNA5SP74, RNA5SP75, RNA5SP77, RNA5SP82,
RNA5SP84, RNA5SP85, RNA5SP86, RNA5SP88, RNA5SP89, RNA5SP90, RNA5SP91, RNA5SP92, RNA5SP93, RNA5SP95, RNA5SP96, RNASE11, RNASE2, RNASE3, RNASE4, RNASE6, RNASE7, RNASE8, RNASEH1, RNASEH1-DT, RNASEH1P1, RNASEH1P2, RNASEH2A, RNASEH2B, RNASEH2C,
RNASEK, RNASEK-C17orf49, RNASEL, RNASET2, RND1, RND2, RND3, RNF10, RNF103, RNF103-CHMP3, RNF11, RNF111, RNF112, RNF113A, RNF114, RNF115, RNF121, RNF122, RNF123, RNF125, RNF126, RNF126P1, RNF13, RNF130, RNF135,
RNF138, RNF139, RNF139-DT, RNF14, RNF141, RNF144A, RNF144B, RNF145, RNF146, RNF149, RNF14P3, RNF150, RNF152, RNF157, RNF157-AS1, RNF166, RNF167, RNF168, RNF169, RNF17, RNF170, RNF175, RNF180, RNF181, RNF182,
RNF183, RNF185, RNF186, RNF187, RNF19A, RNF19B, RNF2, RNF20, RNF207, RNF208, RNF212, RNF212B, RNF213, RNF213-AS1, RNF214, RNF215, RNF216, RNF216P1, RNF217, RNF217-AS1, RNF220, RNF222, RNF223, RNF224, RNF225,
RNF227, RNF24, RNF25, RNF26, RNF31, RNF32, RNF32-AS1, RNF32-DT, RNF34, RNF38, RNF39, RNF4, RNF40, RNF41, RNF43, RNF44, RNF5, RNF6, RNF7, RNF8, RNFT1, RNFT1-DT, RNFT2, RNGTT, RNH1,
RNLS, RNMT, RNPC3, RNPC3-DT, RNPC3P1, RNPEP, RNPEPL1, RNPS1, RNU1-1, RNU1-101P, RNU1-103P, RNU1-105P, RNU1-108P, RNU1-114P, RNU1-125P, RNU1-130P, RNU1-14P, RNU1-150P, RNU1-151P, RNU1-154P, RNU1-19P, RNU1-2, RNU1-22P, RNU1-23P, RNU1-30P,
RNU1-31P, RNU1-38P, RNU1-39P, RNU1-43P, RNU1-47P, RNU1-49P, RNU1-52P, RNU1-5P, RNU1-63P, RNU1-67P, RNU1-6P, RNU1-76P, RNU1-77P, RNU1-7P, RNU1-83P, RNU1-8P, RNU1-91P, RNU1-93P, RNU11, RNU11-2P, RNU11-5P, RNU12, RNU2-17P, RNU2-18P, RNU2-2,
RNU2-20P, RNU2-23P, RNU2-25P, RNU2-32P, RNU2-34P, RNU2-35P, RNU2-36P, RNU2-37P, RNU2-46P, RNU2-4P, RNU2-50P, RNU2-51P, RNU2-55P, RNU2-56P, RNU2-63P, RNU2-64P, RNU2-6P, RNU2-72P, RNU2-9P, RNU4-1, RNU4-11P, RNU4-17P, RNU4-2, RNU4-25P, RNU4-31P,
RNU4-39P, RNU4-40P, RNU4-41P, RNU4-50P, RNU4-59P, RNU4-61P, RNU4-62P, RNU4-63P, RNU4-66P, RNU4-71P, RNU4-73P, RNU4-75P, RNU4-77P, RNU4-82P, RNU4-83P, RNU4-84P, RNU4-86P, RNU4-89P, RNU4-90P, RNU4-9P, RNU4ATAC, RNU4ATAC11P, RNU4ATAC12P, RNU4ATAC15P, RNU4ATAC2P,
RNU5A-1, RNU5A-8P, RNU5B-1, RNU5B-4P, RNU5D-1, RNU5E-1, RNU5E-4P, RNU5E-6P, RNU5F-1, RNU5F-2P, RNU5F-7P, RNU5F-8P, RNU6-1, RNU6-1000P, RNU6-1003P, RNU6-1005P, RNU6-1006P, RNU6-1007P, RNU6-100P, RNU6-1013P, RNU6-1020P, RNU6-1026P, RNU6-1028P, RNU6-1031P, RNU6-1036P,
RNU6-103P, RNU6-1046P, RNU6-1051P, RNU6-1055P, RNU6-1067P, RNU6-1068P, RNU6-1073P, RNU6-1075P, RNU6-1079P, RNU6-107P, RNU6-1084P, RNU6-1093P, RNU6-1094P, RNU6-1095P, RNU6-1099P, RNU6-1101P, RNU6-1105P, RNU6-1106P, RNU6-110P, RNU6-1110P, RNU6-1111P, RNU6-1115P, RNU6-1121P, RNU6-1129P, RNU6-112P,
RNU6-1131P, RNU6-1136P, RNU6-1137P, RNU6-1138P, RNU6-1144P, RNU6-1149P, RNU6-1154P, RNU6-1160P, RNU6-116P, RNU6-117P, RNU6-1183P, RNU6-1187P, RNU6-1188P, RNU6-118P, RNU6-1190P, RNU6-1196P, RNU6-11P, RNU6-1209P, RNU6-120P, RNU6-1210P, RNU6-1213P, RNU6-1214P, RNU6-1216P, RNU6-1218P, RNU6-1220P,
RNU6-1223P, RNU6-1226P, RNU6-1227P, RNU6-1228P, RNU6-1231P, RNU6-1236P, RNU6-1237P, RNU6-1238P, RNU6-1243P, RNU6-1247P, RNU6-1248P, RNU6-1251P, RNU6-1252P, RNU6-1256P, RNU6-1257P, RNU6-125P, RNU6-1262P, RNU6-1271P, RNU6-1272P, RNU6-1276P, RNU6-1280P, RNU6-128P, RNU6-1291P, RNU6-1292P, RNU6-1294P,
RNU6-1299P, RNU6-1300P, RNU6-1301P, RNU6-1305P, RNU6-1306P, RNU6-1309P, RNU6-1311P, RNU6-1312P, RNU6-1313P, RNU6-1317P, RNU6-1327P, RNU6-1328P, RNU6-132P, RNU6-1336P, RNU6-135P, RNU6-141P, RNU6-148P, RNU6-150P, RNU6-152P, RNU6-163P, RNU6-168P, RNU6-169P, RNU6-174P, RNU6-176P, RNU6-178P,
RNU6-181P, RNU6-190P, RNU6-193P, RNU6-198P, RNU6-2, RNU6-206P, RNU6-20P, RNU6-218P, RNU6-21P, RNU6-220P, RNU6-223P, RNU6-226P, RNU6-229P, RNU6-230P, RNU6-235P, RNU6-237P, RNU6-240P, RNU6-244P, RNU6-246P, RNU6-247P, RNU6-24P, RNU6-250P, RNU6-251P, RNU6-259P, RNU6-25P,
RNU6-268P, RNU6-269P, RNU6-26P, RNU6-27P, RNU6-283P, RNU6-284P, RNU6-287P, RNU6-288P, RNU6-295P, RNU6-29P, RNU6-306P, RNU6-307P, RNU6-308P, RNU6-310P, RNU6-315P, RNU6-316P, RNU6-31P, RNU6-322P, RNU6-323P, RNU6-327P, RNU6-335P, RNU6-336P, RNU6-342P, RNU6-346P, RNU6-34P,
RNU6-351P, RNU6-353P, RNU6-354P, RNU6-362P, RNU6-363P, RNU6-364P, RNU6-366P, RNU6-369P, RNU6-370P, RNU6-378P, RNU6-37P, RNU6-380P, RNU6-381P, RNU6-386P, RNU6-394P, RNU6-396P, RNU6-400P, RNU6-403P, RNU6-406P, RNU6-409P, RNU6-40P, RNU6-410P, RNU6-412P, RNU6-418P, RNU6-429P,
RNU6-430P, RNU6-431P, RNU6-433P, RNU6-448P, RNU6-44P, RNU6-450P, RNU6-451P, RNU6-453P, RNU6-466P, RNU6-470P, RNU6-472P, RNU6-474P, RNU6-477P, RNU6-481P, RNU6-487P, RNU6-48P, RNU6-491P, RNU6-494P, RNU6-495P, RNU6-501P, RNU6-508P, RNU6-513P, RNU6-518P, RNU6-519P, RNU6-522P,
RNU6-535P, RNU6-540P, RNU6-550P, RNU6-553P, RNU6-559P, RNU6-55P, RNU6-561P, RNU6-563P, RNU6-565P, RNU6-567P, RNU6-571P, RNU6-573P, RNU6-57P, RNU6-593P, RNU6-601P, RNU6-605P, RNU6-608P, RNU6-610P, RNU6-611P, RNU6-612P, RNU6-616P, RNU6-620P, RNU6-625P, RNU6-626P, RNU6-628P,
RNU6-638P, RNU6-640P, RNU6-643P, RNU6-644P, RNU6-645P, RNU6-653P, RNU6-658P, RNU6-65P, RNU6-664P, RNU6-665P, RNU6-668P, RNU6-674P, RNU6-675P, RNU6-678P, RNU6-679P, RNU6-680P, RNU6-682P, RNU6-684P, RNU6-686P, RNU6-687P, RNU6-689P, RNU6-696P, RNU6-6P, RNU6-7, RNU6-700P,
RNU6-709P, RNU6-70P, RNU6-712P, RNU6-713P, RNU6-724P, RNU6-726P, RNU6-733P, RNU6-735P, RNU6-746P, RNU6-750P, RNU6-752P, RNU6-754P, RNU6-756P, RNU6-757P, RNU6-760P, RNU6-761P, RNU6-765P, RNU6-766P, RNU6-770P, RNU6-774P, RNU6-781P, RNU6-783P, RNU6-784P, RNU6-786P, RNU6-788P,
RNU6-792P, RNU6-796P, RNU6-797P, RNU6-8, RNU6-800P, RNU6-807P, RNU6-80P, RNU6-813P, RNU6-820P, RNU6-821P, RNU6-822P, RNU6-824P, RNU6-826P, RNU6-838P, RNU6-841P, RNU6-842P, RNU6-844P, RNU6-849P, RNU6-84P, RNU6-851P, RNU6-856P, RNU6-859P, RNU6-865P, RNU6-867P, RNU6-875P,
RNU6-878P, RNU6-880P, RNU6-881P, RNU6-882P, RNU6-883P, RNU6-884P, RNU6-885P, RNU6-889P, RNU6-892P, RNU6-896P, RNU6-9, RNU6-905P, RNU6-908P, RNU6-909P, RNU6-911P, RNU6-914P, RNU6-915P, RNU6-916P, RNU6-917P, RNU6-919P, RNU6-925P, RNU6-927P, RNU6-92P, RNU6-933P, RNU6-935P,
RNU6-937P, RNU6-939P, RNU6-942P, RNU6-947P, RNU6-948P, RNU6-950P, RNU6-951P, RNU6-952P, RNU6-95P, RNU6-960P, RNU6-97P, RNU6-989P, RNU6-990P, RNU6-992P, RNU6-993P, RNU6-995P, RNU6-998P, RNU6-999P, RNU6ATAC, RNU6ATAC17P, RNU6ATAC18P, RNU6ATAC19P, RNU6ATAC20P, RNU6ATAC31P, RNU6ATAC32P,
RNU6ATAC34P, RNU6ATAC36P, RNU6ATAC39P, RNU6ATAC42P, RNU6ATAC5P, RNU6ATAC9P, RNU7-1, RNU7-102P, RNU7-105P, RNU7-107P, RNU7-10P, RNU7-110P, RNU7-116P, RNU7-123P, RNU7-124P, RNU7-127P, RNU7-129P, RNU7-133P, RNU7-134P, RNU7-136P, RNU7-140P, RNU7-143P, RNU7-148P, RNU7-14P, RNU7-151P,
RNU7-160P, RNU7-165P, RNU7-169P, RNU7-181P, RNU7-182P, RNU7-183P, RNU7-192P, RNU7-193P, RNU7-194P, RNU7-195P, RNU7-200P, RNU7-27P, RNU7-2P, RNU7-30P, RNU7-38P, RNU7-3P, RNU7-42P, RNU7-43P, RNU7-45P, RNU7-46P, RNU7-4P, RNU7-52P, RNU7-55P, RNU7-60P, RNU7-6P,
RNU7-71P, RNU7-73P, RNU7-74P, RNU7-79P, RNU7-7P, RNU7-80P, RNU7-88P, RNU7-90P, RNU7-95P, RNU7-96P, RNVU1-1, RNVU1-14, RNVU1-15, RNVU1-17, RNVU1-18, RNVU1-19, RNVU1-2, RNVU1-21, RNVU1-22, RNVU1-23, RNVU1-26, RNVU1-27, RNVU1-28, RNVU1-2A, RNVU1-3,
RNVU1-31, RNVU1-32, RNVU1-34, RNVU1-4, RNVU1-6, RNY1, RNY1P15, RNY1P4, RNY1P7, RNY1P8, RNY3, RNY3P11, RNY3P15, RNY3P3, RNY4, RNY4P14, RNY4P16, RNY4P17, RNY4P29, RNY4P30, RNY4P36, RNY4P37, RO60, ROBO1, ROBO2,
ROBO3, ROBO4, ROCK1, ROCK1P1, ROCK2, ROGDI, ROM1, ROMO1, ROPN1L, ROR1, ROR1-AS1, ROR2, RORA, RORA-AS1, RORB, RORC, ROS1, ROSSALIND, RP1, RP1L1, RP2, RP9, RP9P, RPA1, RPA2,
RPA3, RPAIN, RPAP1, RPAP2, RPAP3, RPE, RPEL1, RPF1, RPF2, RPGR, RPGRIP1, RPGRIP1L, RPH3A, RPH3AL, RPH3AL-AS1, RPIA, RPL10, RPL10A, RPL10AP1, RPL10AP12, RPL10AP4, RPL10AP6, RPL10AP7, RPL10L, RPL10P13,
RPL10P15, RPL10P16, RPL10P17, RPL10P2, RPL10P7, RPL10P8, RPL11, RPL12, RPL12P12, RPL12P23, RPL12P24, RPL12P25, RPL12P26, RPL12P37, RPL12P43, RPL12P46, RPL12P7, RPL13, RPL13A, RPL13AP11, RPL13AP16, RPL13AP18, RPL13AP19, RPL13AP20, RPL13AP27,
RPL13AP3, RPL13P, RPL13P12, RPL13P2, RPL13P5, RPL14, RPL15, RPL15P11, RPL15P13, RPL15P20, RPL17, RPL17-C18orf32, RPL17P2, RPL17P22, RPL17P25, RPL17P29, RPL17P39, RPL17P41, RPL17P47, RPL17P7, RPL18, RPL18A, RPL18AP12, RPL18AP16, RPL18AP2,
RPL18AP6, RPL18AP9, RPL18P10, RPL18P3, RPL19, RPL19P11, RPL19P14, RPL19P15, RPL19P3, RPL21, RPL21P104, RPL21P110, RPL21P112, RPL21P122, RPL21P125, RPL21P126, RPL21P130, RPL21P137, RPL21P14, RPL21P18, RPL21P2, RPL21P21, RPL21P25, RPL21P26, RPL21P29,
RPL21P3, RPL21P34, RPL21P37, RPL21P43, RPL21P45, RPL21P67, RPL21P7, RPL21P72, RPL21P8, RPL21P82, RPL21P87, RPL21P88, RPL21P90, RPL21P95, RPL21P96, RPL21P97, RPL22, RPL22L1, RPL22P19, RPL23, RPL23A, RPL23AP11, RPL23AP15, RPL23AP16, RPL23AP18,
RPL23AP31, RPL23AP34, RPL23AP37, RPL23AP43, RPL23AP5, RPL23AP61, RPL23AP62, RPL23AP65, RPL23AP66, RPL23AP69, RPL23AP7, RPL23AP74, RPL23AP77, RPL23AP78, RPL23AP79, RPL23AP8, RPL23AP82, RPL23AP89, RPL23AP92, RPL23AP94, RPL23P2, RPL23P4, RPL24, RPL24P2, RPL24P5,
RPL26, RPL26L1, RPL26L1-AS1, RPL26P10, RPL26P13, RPL26P25, RPL26P26, RPL26P27, RPL26P29, RPL26P34, RPL26P35, RPL26P5, RPL26P8, RPL27, RPL27A, RPL27AP2, RPL27AP6, RPL27P2, RPL27P4, RPL28, RPL29, RPL29P34, RPL3, RPL30, RPL30P10,
RPL30P12, RPL30P13, RPL30P3, RPL30P6, RPL30P9, RPL31, RPL31P11, RPL31P15, RPL31P19, RPL31P2, RPL31P21, RPL31P29, RPL31P34, RPL31P46, RPL31P51, RPL31P6, RPL31P64, RPL31P7, RPL32, RPL32P13, RPL32P22, RPL32P23, RPL32P27, RPL32P3, RPL32P32,
RPL34, RPL34-DT, RPL34P10, RPL34P16, RPL34P21, RPL34P22, RPL34P23, RPL34P24, RPL34P27, RPL34P28, RPL34P29, RPL34P30, RPL34P5, RPL34P7, RPL35, RPL35A, RPL35AP, RPL35AP14, RPL35AP18, RPL35AP29, RPL35AP3, RPL35AP37, RPL35P10, RPL35P3, RPL35P5,
RPL36, RPL36A, RPL36A-HNRNPH2, RPL36AL, RPL36AP11, RPL36AP14, RPL36AP21, RPL36AP27, RPL36AP34, RPL36AP48, RPL36P11, RPL36P12, RPL36P17, RPL36P6, RPL36P8, RPL37, RPL37A, RPL37A-DT, RPL37AP2, RPL37P10, RPL37P13, RPL37P15, RPL37P18, RPL37P19, RPL37P20,
RPL37P9, RPL38, RPL39, RPL39L, RPL3L, RPL3P1, RPL3P8, RPL4, RPL41, RPL4P6, RPL5, RPL5P11, RPL5P13, RPL5P14, RPL5P16, RPL5P21, RPL5P22, RPL5P24, RPL5P25, RPL5P26, RPL5P28, RPL5P30, RPL5P33, RPL5P7, RPL6,
RPL6P12, RPL6P17, RPL6P2, RPL6P20, RPL6P21, RPL6P25, RPL6P28, RPL6P4, RPL6P7, RPL7, RPL7A, RPL7AP12, RPL7AP14, RPL7AP19, RPL7AP20, RPL7AP21, RPL7AP22, RPL7AP27, RPL7AP35, RPL7AP36, RPL7AP47, RPL7AP58, RPL7AP60, RPL7AP75, RPL7AP77,
RPL7AP78, RPL7AP8, RPL7AP81, RPL7AP9, RPL7L1, RPL7L1P2, RPL7L1P21, RPL7L1P8, RPL7P17, RPL7P25, RPL7P29, RPL7P3, RPL7P30, RPL7P35, RPL7P44, RPL7P50, RPL7P52, RPL7P54, RPL8, RPL8P3, RPL8P4, RPL8P5, RPL9, RPL9P10, RPL9P14,
RPL9P15, RPL9P16, RPL9P17, RPL9P24, RPL9P26, RPL9P30, RPLP0, RPLP0P10, RPLP0P2, RPLP0P3, RPLP0P4, RPLP1, RPLP1P13, RPLP1P3, RPLP1P9, RPLP2, RPLP2P4, RPN1, RPN2, RPP14, RPP21, RPP25, RPP25L, RPP30, RPP38,
RPP38-DT, RPP40, RPPH1, RPRD1A, RPRD1B, RPRD2, RPRM, RPRML, RPS10, RPS10-NUDT3, RPS10P1, RPS10P22, RPS10P26, RPS10P3, RPS10P30, RPS10P5, RPS11, RPS11P4, RPS11P7, RPS12, RPS12P10, RPS12P13, RPS12P25, RPS12P29, RPS12P31,
RPS12P9, RPS13, RPS13P1, RPS13P7, RPS13P8, RPS14, RPS14P10, RPS14P6, RPS15, RPS15A, RPS15AP1, RPS15AP11, RPS15AP16, RPS15AP17, RPS15AP19, RPS15AP23, RPS15AP24, RPS15AP29, RPS15AP30, RPS15AP6, RPS15AP8, RPS15P2, RPS15P4, RPS15P9, RPS16,
RPS16P1, RPS16P2, RPS16P6, RPS16P8, RPS17, RPS17P1, RPS17P10, RPS17P12, RPS17P13, RPS17P16, RPS17P3, RPS17P6, RPS17P7, RPS18, RPS18P1, RPS18P14, RPS18P3, RPS18P4, RPS19, RPS19BP1, RPS19P5, RPS19P7, RPS2, RPS20, RPS20P20,
RPS20P23, RPS20P28, RPS20P29, RPS20P31, RPS20P33, RPS20P9, RPS21, RPS21-DT, RPS21P7, RPS23, RPS24, RPS24P5, RPS25, RPS25P10, RPS25P7, RPS26, RPS26P19, RPS26P21, RPS26P23, RPS26P24, RPS26P48, RPS26P57, RPS26P9, RPS27, RPS27A

Factor: RUNX1 (RUNX family transcription factor 1)
